# tropisetron

Organism: Homo sapiens
Source: DSigDB
Evidence: PubChem bioassay activity

Targets (1):
- HTR4 (5-hydroxytryptamine receptor 4)
